Organism: Homo sapiens
Source: Enrichr library Rare Diseases AutoRIF Gene Lists
Set type: genes associated with a disease
Resource: https://amp.pharm.mssm.edu/geneshot/

Genes (30):
ABO, BAX, CCL11, CCL19, CCL21, CCL26, CCL27, CCL7, CD4, CRP, CXCL12, CXCL6, FOXP3, GAN, ICAM1, IDE, IL13, IL15, IL33, IL4, IL5, MBP, MIP, MOK, MYD88,
PTEN, SRI, TNF, TRAF6, TSLP

Gene set: Eosinophilic enteropathy
